recycling endosome membrane
Bos taurus, Gene Ontology annotations

The lipid bilayer surrounding a recycling endosome.

Identifier: GO:0055038
Parent terms: is a endosome membrane; part of recycling endosome
Aspect: cellular component
Evidence codes: IBA biological aspect of ancestor; IEA electronic annotation; ISS sequence or structural similarity

Genes annotated directly (4):
- SCAMP3 (secretory carrier membrane protein 3): is active in, IBA
- SCAMP4 (secretory carrier membrane protein 4): is active in, IBA
- EHD1 (EH domain containing 1): located in, IEA; ISS | is active in, IBA
- SCAMP5 (secretory carrier membrane protein 5): located in, IEA | is active in, IBA

Genes annotated directly: located in, IEA; ISS (6):
RAB11A, RAB13, VTI1B, ATG9A, CFTR, SLC1A1

Genes annotated directly: located in, IEA (38):
ABCB11 ABHD17B ACAP1 ARF6 ATP11B ATP11C ATP13A3 ATP9A BAIAP3 CD274 ENTREP1 FZD7 INPP4A LOC112441535 NDRG1 NSG1 NTRK1 PDLIM4 RAB11FIP2 RAB11FIP3 RAB11FIP5 RAB12 RAC1 RAP2A RAP2B
SLC26A7 SLC30A10 SLC31A1 SLC36A2 SLC9A3 SLC9A5 SLC9A7 SLC9A9 SORCS2 SORL1 STX11 TPCN1 ZDHHC2

Genes annotated directly: is active in, IBA | located in, IEA (4):
EHD4, RAB17, RAB11FIP4, SCAMP2

Genes annotated directly: located in, ISS; IEA (13):
ABHD17C CLIP3 LAMP5 MICALL1 NEU3 RAB11B RAB4A RAB8A RAP2C SLC39A4 VAMP3 WASHC1 ZFYVE27
